Gene list: SUMO transferase activity
Species: Homo sapiens
Database: Harmonizome dataset GO Molecular Function Annotations 2025
Description: Catalysis of the transfer of SUMO from one protein to another via the reaction X-SUMO + Y --> Y-SUMO + X, where both X-SUMO and Y-SUMO are covalent linkages. (Gene Ontology, GO_0019789)
Link: http://amigo.geneontology.org/amigo/term/GO:0019789
Set type: molecular function
Association: gene-molecular function associations from curated gene annotations
Measurement: association by literature curation

Genes (26):
- RNF212B (ring finger protein 212B)
- TRIM27 (tripartite motif containing 27)
- UBE2I (ubiquitin conjugating enzyme E2 I)
- PML (PML nuclear body scaffold)
- ZNF451 (zinc finger protein 451)
- PIAS1 (protein inhibitor of activated STAT 1)
- CDKN2A (cyclin dependent kinase inhibitor 2A)
- CBX4 (chromobox 4)
- UHRF2 (ubiquitin like with PHD and ring finger domains 2)
- MDM2 (MDM2 proto-oncogene)
- KIAA1586 (KIAA1586)
- RNF212 (ring finger protein 212)
- TOPORS (TOP1 binding arginine/serine rich protein, E3 ubiquitin ligase)
- ZMIZ1 (zinc finger MIZ-type containing 1)
- NSMCE2 (NSE2 SUMO ligase component of SMC5/6 complex)
- ZBED1 (zinc finger BED-type containing 1)
- EGR2 (early growth response 2)
- HDAC4 (histone deacetylase 4)
- PIAS3 (protein inhibitor of activated STAT 3)
- HDAC7 (histone deacetylase 7)
- TRIM28 (tripartite motif containing 28)
- PIAS4 (protein inhibitor of activated STAT 4)
- ZMIZ2 (zinc finger MIZ-type containing 2)
- MUL1 (mitochondrial E3 ubiquitin protein ligase 1)
- PIAS2 (protein inhibitor of activated STAT 2)
- RANBP2 (RAN binding protein 2)
